Organism: Homo sapiens
Source: Harmonizome dataset GeneRIF Biological Term Annotations
Set type: biological term
Association: gene-biological term associations from literature-supported statements describing functions of genes
Measurement: association by literature curation

Genes (8):
SSX4, CTAG1B, SPA17, MAGEA1, XAGE1B, GAGE1, PAGE4, GMCL1

Gene set: gage
